Organism: Homo sapiens
Source: Gene Ontology annotations
Aspect: biological process
Evidence codes: IBA biological aspect of ancestor; IDA direct assay; IEA electronic annotation; IMP mutant phenotype; TAS traceable author statement

Genes annotated directly (14):
- GRM2 (glutamate metabotropic receptor 2): involved in, IDA PMID:37286794; IBA; IEA
- GRIK3 (glutamate ionotropic receptor kainate type subunit 3): involved in, IDA PMID:9144652
- GRM8 (glutamate metabotropic receptor 8): involved in, IBA
- TRPM1 (transient receptor potential cation channel subfamily M member 1): involved in, IMP PMID:23452348
- HOMER2 (homer scaffold protein 2): involved in, TAS PMID:9808458; IEA; IBA
- HOMER1 (homer scaffold protein 1): involved in, IEA; IBA
- GRM5 (glutamate metabotropic receptor 5): involved in, IMP PMID:7908515; IBA; IEA
- GRM3 (glutamate metabotropic receptor 3): involved in, IDA PMID:37286794; IBA; IEA
- HOMER3 (homer scaffold protein 3): involved in, TAS PMID:9808458; IEA; IBA
- GRM7 (glutamate metabotropic receptor 7): involved in, IBA
- GRM1 (glutamate metabotropic receptor 1): involved in, IBA
- GRM4 (glutamate metabotropic receptor 4): involved in, IDA PMID:37286794; IBA
- GRM6 (glutamate metabotropic receptor 6): involved in, IMP PMID:23452348; TAS PMID:9215706; IBA; IEA
- FYN (FYN proto-oncogene, Src family tyrosine kinase): involved in, IDA (occurs in dendrite; has input GRM5) PMID:24012003

GO term: G protein-coupled glutamate receptor signaling pathway
A G protein-coupled receptor signaling pathway initiated by glutamate binding to its receptor on the surface of a target cell, and ending with the regulation of a downstream cellular process.
Identifier: GO:0007216
Synonyms: G-protein coupled glutamate receptor signaling pathway; metabotropic glutamate receptor signaling pathway; metabotropic glutamate receptor signalling pathway
Parent terms: is a G protein-coupled receptor signaling pathway; is a glutamate receptor signaling pathway
Child terms with annotated genes: adenylate cyclase-inhibiting G protein-coupled glutamate receptor signaling pathway (9); phospholipase C-activating G protein-coupled glutamate receptor signaling pathway (3)
